GO term: translation regulator activity
Species: Drosophila melanogaster
Database: Gene Ontology annotations
Description: Any molecular function involved in the regulation of initiation, activation, perpetuation, repression or termination of polypeptide synthesis at the ribosome.
Identifier: GO:0045182
Parent terms: is a molecular_function
Child terms with annotated genes: translation activator activity (5); translation repressor activity (29)
Aspect: molecular function
Evidence codes: IBA biological aspect of ancestor; IDA direct assay; IEA electronic annotation; IMP mutant phenotype; ISS sequence or structural similarity; TAS traceable author statement

Genes annotated directly (9):
- Fmr1 (Fragile X messenger ribonucleoprotein 1): enables, IMP PMID:11733059; IBA
- orb (oo18 RNA-binding protein): enables, IEA
- cup (cup): enables, IDA PMID:14723848
- Rack1 (Receptor of activated protein kinase C 1): enables, IEA
- brat (brain tumor): enables, TAS PMID:12414187
- CG13458 (uncharacterized protein): enables, ISS
- CNBP (CCHC-type zinc finger nucleic acid binding protein): enables, IBA
- msi (musashi): enables, TAS PMID:12414187
- orb2 (orb2): enables, IEA

Further genes annotated to more specific terms (27):
- AGO1 (Argonaute-1)
- bam (bag of marbles)
- bcd (bicoid)
- bgcn (benign gonial cell neoplasm)
- bol (boule)
- CG13124 (uncharacterized protein)
- CG15236 (uncharacterized protein)
- CG5726 (uncharacterized protein)
- CG6923 (uncharacterized protein)
- CG7029 (uncharacterized protein)
- eIF4E6 (eukaryotic translation initiation factor 4E6)
- eIF4EHP (eukaryotic translation initiation factor 4E homologous protein)
- elav (embryonic lethal abnormal vision)
- Gyf (Gigyf)
- heph (hephaestus)
- Hrb27C (Heterogeneous nuclear ribonucleoprotein at 27C)
- me31B (maternal expression at 31B)
- Paip1 (Poly(A) binding protein interacting protein 1)
- Paip2 (polyA-binding protein interacting protein 2)
- PAN2 (Poly(A)-binding protein-dependent poly(A) ribonuclease 2)
- pum (pumilio)
- Rbp4 (RNA-binding protein 4)
- smg (smaug)
- Sxl (Sex lethal)
- Thor (thor)
- Tis11 (Tis11 zinc finger protein)
- Unr (Upstream of N-ras)
